Brassica oleracea var. italica: curated Gene Ontology annotations
Source: UniProt-GOA
Evidence codes: IDA direct assay

methylation (biological process, GO:0032259)
- SMT (Selenocysteine Se-methyltransferase): involved in, IDA PMID:15863700
- HMT1 (Homocysteine S-methyltransferase 1): involved in, IDA PMID:17391716

response to selenium ion (biological process, GO:0010269)
- SMT: involved in, IDA PMID:15863700

S-adenosylmethionine-homocysteine S-methyltransferase activity (molecular function, GO:0008898)
- HMT1: enables, IDA PMID:17391716

selenocysteine methyltransferase activity (molecular function, GO:0016205)
- SMT: enables, IDA PMID:15863700
